DNA replication origin binding
Drosophila melanogaster, Gene Ontology annotations

Binding to a DNA replication origin, a unique DNA sequence of a replicon at which DNA replication is initiated and proceeds bidirectionally or unidirectionally.

Identifier: GO:0003688
Parent terms: is a sequence-specific double-stranded DNA binding
Aspect: molecular function
Evidence codes: IBA biological aspect of ancestor; IEA electronic annotation; NAS non-traceable author statement

Genes annotated directly (1):
- Mcm5 (Minichromosome maintenance 5): enables, IEA

Genes annotated directly: enables, IBA (9):
- Cdc45 (Cell division cycle 45)
- Cdc6 (Cell division cycle 6)
- Mcm10 (Minichromosome maintenance 10)
- Orc1 (Origin recognition complex subunit 1)
- Orc2 (Origin recognition complex subunit 2)
- Orc3 (Origin recognition complex subunit 3)
- Orc4 (Origin recognition complex subunit 4)
- Orc5 (Origin recognition complex subunit 5)
- PolA1 (DNA polymerase alpha subunit 1)

Complexes and other annotated entities (2):
- Nuclear origin recognition complex: enables, NAS PMID:25762138
- MCM complex: enables, NAS PMID:21378962
